Human betaherpesvirus 6 U34 (gene: U34)
Homo sapiens, Enrichr library Virus-Host PPI P-HIPSTer 2020

Set type: human proteins that interact, or are predicted to interact, with a virus or viral protein
Resource: http://phipster.org/

Genes (17):
YWHAE, SQSTM1, FN1, PCNA, YWHAH, YWHAG, BRCA1, GRB2, ELAVL1, STAT3, ESR1, VCAM1, YWHAB, YWHAZ, SRC, YWHAQ, SFN
